Therapeutic Target Database, clinical trial target

Drugs by highest clinical status
Phase 1/2: MAK683 (inhibitor)
Phase 1: ORIC-944
Investigative: A-395

Function: Polycomb group (PcG) protein. Component of the PRC2/EED-EZH2 complex, which methylates 'Lys-9' and 'Lys-27' of histone H3, leading to transcriptional repression of the affected target gene. Also recognizes 'Lys-26' trimethylated histone H1 with the effect of inhibiting PRC2 complex methyltransferase activity on nucleosomal histone H3 'Lys-27', whereas H3 'Lys-27' recognition has the opposite effect, enabling the propagation of this repressive mark. The PRC2/EED-EZH2 complex may also serve as a recruiting platform for DNA methyltransferases, thereby linking two epigenetic repression systems. Genes repressed by the PRC2/EED-EZH2 complex include HOXC8, HOXA9, MYT1 and CDKN2A.
Synonyms: hEED; WD protein associating with integrin cytoplasmic tails 1; WAIT-1
Gene: EED
Target: Embryonic ectoderm development protein (EED)
